# catalytic step 2 spliceosome

Organism: Danio rerio
Source: Gene Ontology annotations
Aspect: cellular component
Evidence codes: IBA biological aspect of ancestor; ISS sequence or structural similarity

A spliceosomal complex that contains three snRNPs, including U5, bound to a splicing intermediate in which the first catalytic cleavage of the 5' splice site has occurred. The precise subunit composition differs significantly from that of the catalytic step 1, or activated, spliceosome, and includes many proteins in addition to those found in the associated snRNPs.

Genes annotated directly (1):
- rbmx (RNA binding motif protein X-linked): part of, ISS

Genes annotated directly: part of, IBA (18):
bcas2 cwc15 cwc22 cwc27 dhx8 eif4a3 ess2 hnrnpa3 lsm3 lsm7 pnn prpf6 prpf8 rbmx2 sf3b1 snrpg syf2 wdr83

Further genes annotated to more specific terms (4):
crnkl1, rbm22, rbm48, snrpe

Identifier: GO:0071013
Parent terms: is a spliceosomal complex; is a catalytic complex
Child terms with annotated genes: U2-type catalytic step 2 spliceosome (7); U12-type catalytic step 2 spliceosome (1)
